benign recurrent intrahepatic cholestasis 1
Homo sapiens, Rat Genome Database disease ontology annotations

A benign recurrent intrahepatic cholestasis characterized by typically autosomal recessive inheritance that has material basis in mutation in the ATP8B1 gene on chromosome 18q.

Identifier: DOID:0070231
Synonyms: BENIGN RECURRENT INTRAHEPATIC CHOLESTASIS TYPE 1; BRIC1; BRIC type 1; Summerskill syndrome
Parent terms: is a autosomal recessive disease; is a benign recurrent intrahepatic cholestasis
Evidence codes: IAGP association of genotype and phenotype

Genes annotated directly (1):
- ATP8B1 (ATPase phospholipid transporting 8B1): IAGP from OMIM; IAGP from ClinVar PMID:15239083; IAGP PMID:9918928
